Organism: Homo sapiens
Source: Harmonizome dataset Pathway Commons Protein-Protein Interactions
Set type: interacting protein
Association: protein-protein associations from low-throughput or high-throughput protein-protein interaction data
Measurement: association by data aggregation

Genes (4):
- HSP90AA1 (heat shock protein 90 alpha family class A member 1)
- HSP90AB1 (heat shock protein 90 alpha family class B member 1)
- KCNB1 (potassium voltage-gated channel subfamily B member 1)
- UBC (ubiquitin C)

Set: KCNG1
potassium channel, voltage gated modifier subfamily G, member 1. Voltage-gated potassium (Kv) channels represent the most complex class of voltage-gated ion channels from both functional and structural standpoints. Their diverse functions include regulating neurotransmitter release, heart rate, insulin secretion, neuronal excitability, epithelial electrolyte transport, smooth muscle contraction, and cell volume. This gene encodes a member of the potassium channel, voltage-gated, subfamily G. This gene is abundantly expressed in skeletal muscle. Multiple alternatively spliced transcript variants have been found in normal and cancerous tissues. [provided by RefSeq, Jul 2008] (NCBI Entrez Gene Database, 3755)
Link: http://www.ncbi.nlm.nih.gov/gene/3755
